Organism: Danio rerio
Source: ZFIN single-gene phenotypes, by affected structure or process
Aspect: zebrafish anatomy

Genes whose perturbation gives this phenotype (1):
- LOC101883808 (kelch domain-containing protein 1): (decreased amount) WT + MO1-klhdc1 ZDB-PUB-210407-72

Phenotype: neural crest midbrain
Neural crest that is part of the midbrain.
Identifier: ZFA:0000935
Synonyms: mesencephalic neural crest
Parent terms: is a cranial neural crest
